# LINC01326

Organism: Homo sapiens
Source: Enrichr library lncHUB lncRNA Co-Expression
Set type: genes whose expression correlates most with the named gene across public RNA-seq samples
Resource: https://amp.pharm.mssm.edu/lnchub/

Genes (100):
PTHLH, FAT2, CD79B, GPNMB, PCYT1A, ACP7, KYNU, GJB2, PSMD2, PPP4R1, GPR157, OR5D14, ARSI, NECTIN1, MAPK6, EMC1, KRT6A, TENM2, MRPS10, PIGX, MICALL1, S100A2, MED10, KIAA0930, HLA-DOB,
BICD2, TM4SF19, CFAP251, TNC, NDRG1, FANCE, SLC2A1, TUBB6, SLC7A11, CD79A, IL1B, FTHL17, RAI14, WDR53, LETM2, P4HA2, CLEC7A, RND3, RRP36, PEDS1, RBM19, JAG2, CD82, LAMB3, CLEC17A,
SNAPC1, CSF3, FOSL1, EIF4EBP1, HAS3, GPC1, DDIAS, FEZF1, GLRX3, TFEB, TM4SF19-DYNLT2B, EDARADD, GM2A, C4orf17, TP73, GPR68, PTGFRN, TMEM45A, CLCA2, IL36B, ABCC1, CLSTN1, LYLDT1, DEFB103B, TRAF3,
FCRL3, GPR87, BDKRB1, SPSB1, NAA50, CARD17P, DEFB103A, FBXO45, MSANTD3, THBD, SNAI2, ACKR3, TP63, USP31, TP53AIP1, PGAM1, ULBP2, FCRL2, TMEM158, GPR149, RNF168, CNGB1, HMCES, HIF1A, WNT7B
